Organism: Candida albicans SC5314
Source: Gene Ontology annotations
Aspect: biological process
Evidence codes: IDA direct assay

Genes annotated directly (1):
- MFALPHA (mating pheromone alpha): acts upstream of or within, IDA PMID:14665468

GO term: mitotic cell cycle G1 arrest in response to pheromone
The cell cycle regulatory process in which the mitotic cell cycle is halted during G1 as a result of a pheromone stimulus. An example of this process is found in Saccharomyces cerevisiae.
Identifier: GO:0000751
Parent terms: is a negative regulation of mitotic cell cycle; part of response to pheromone triggering conjugation with cellular fusion
